Phenotype: cell ionizing radiation response variant
Species: Caenorhabditis elegans
Database: WormBase phenotype annotations
Description: Cells exhibit variations in their response to ionizing radiation compared to that observed in control animals.
Identifier: WBPhenotype:0001324
Parent terms: is a cell stress response variant; is a organism ionizing radiation response variant
Child terms with annotated genes: germ cell ionizing radiation response variant (75); cell gamma ray response variant (27); break induced focus formation variant (2)

Genes whose perturbation gives this phenotype (2):
- daf-2 (Insulin-like receptor subunit beta;Protein kinase domain-containing protein;receptor protein-tyrosine kinase): (allele) WBPaper00041295
- gla-3 (C3H1-type domain-containing protein): (RNAi) WBPaper00044530

Further genes annotated to more specific terms (86):
- abcf-3 (ABC transporter domain-containing protein)
- abl-1 (F-actin binding domain-containing protein;Tyrosine-protein kinase;Tyrosine-protein kinase abl-1)
- akt-1 (Serine/threonine-protein kinase akt-1)
- akt-2 (Serine/threonine-protein kinase akt-2)
- ama-1 (DNA-directed RNA polymerase II subunit RPB1)
- atl-1 (Serine/threonine-protein kinase ATR;non-specific serine/threonine protein kinase)
- atm-1 (Serine/threonine-protein kinase ATM)
- C07H6.10 (ncRNA)
- C25A1.16 (uncharacterized protein)
- C32D5.11 (RING-type domain-containing protein)
- car-1 (Protein LSM14 homolog car-1)
- cbp-1 (Protein cbp-1)
- ccnk-1 (Cyclin-like domain-containing protein)
- ced-13 (uncharacterized protein)
- ced-3 (Cell death protein 3 subunit p17)
- ced-4 (Cell death protein 4)
- ced-9 (Apoptosis regulator ced-9)
- cep-1 (Transcription factor cep-1)
- cey-3 (CSD domain-containing protein)
- cgh-1 (ATP-dependent RNA helicase cgh-1)
- chk-1 (Serine/threonine-protein kinase chk-1)
- daf-16 (Forkhead box protein O)
- drh-3 (Helicase ATP-binding domain-containing protein)
- eel-1 (HECT-type E3 ubiquitin transferase)
- egl-9 (Hypoxia-inducible factor prolyl hydroxylase)
- exos-3 (Exosome complex component RRP40)
- F45H10.2 (Cytochrome b-c1 complex subunit 8)
- fath-1 (Fatty acid 2-hydroxylase)
- fcd-2 (FANCD2)
- garr-1 (putative H/ACA ribonucleoprotein complex subunit 1-like protein)
- gcn-1 (TOG domain-containing protein)
- gex-5 (RING-type domain-containing protein)
- gld-1 (Female germline-specific tumor suppressor gld-1)
- hrdl-1 (E3 ubiquitin-protein ligase hrd-like protein 1)
- hrg-13 (Heme Responsive Gene)
- hyl-1 (Ceramide synthase hyl-1;TLC domain-containing protein)
- ina-1 (Integrin alpha ina-1)
- ing-3 (Inhibitor of growth protein)
- inx-5 (Innexin-5)
- kri-1 (FERM domain-containing protein)
- lagr-1 (putative ceramide synthase lagr-1)
- lig-4 (DNA ligase IV)
- mpk-1 (Mitogen-activated protein kinase mpk-1)
- mrg-1 (Mortality factor related protein 1)
- msh-5 (MutS protein homolog 5)
- nhl-1 (RING finger protein nhl-1;RING-type domain-containing protein)
- nobh-1 (RNA-binding protein NOB1)
- nola-3 (Putative H/ACA ribonucleoprotein complex subunit 3)
- pcyt-1 (Putative choline-phosphate cytidylyltransferase;choline-phosphate cytidylyltransferase)
- pdk-1 (3-phosphoinositide-dependent protein kinase 1)
- prmt-5 (Protein arginine N-methyltransferase 5)
- pro-2 (Nucleolar complex protein 2 homolog)
- R13H8.3 (ncRNA)
- R13H8.4 (ncRNA)
- R13H8.5 (ncRNA)
- R13H8.6
- rad-51 (DNA repair protein RAD51 homolog)
- rad-54.L (DNA repair and recombination protein RAD54-like)
- rcq-5 (ATP-dependent DNA helicase)
- rle-1 (Regulation of longevity by E3 ubiquitin-protein ligase)
- rme-2 (EGF-like domain-containing protein)
- rpa-1 (putative replication factor A 73 kDa subunit)
- rpm-1 (E3 ubiquitin-protein ligase rpm-1)
- rpoa-2 (DNA-directed RNA polymerase I subunit RPA2 homolog)
- sel-8 (Protein lag-3)
- set-2 (Histone-lysine N-methyltransferase set-2)
- sex-1 (Steroid hormone receptor family member cnr14)
- sgk-1 (Serine/threonine-protein kinase sgk-1)
- sphk-1 (Sphingosine kinase 1)
- spo-11 (DNA topoisomerase (ATP-hydrolyzing);Meiotic recombination protein spo-11)
- sup-37 (C2H2-type domain-containing protein)
- tank-1 (Poly)
- tyr-2 (ShKT domain-containing protein)
- tyr-3 (Putative tyrosinase-like protein tyr-3)
- ubh-2 (Ubiquitin carboxyl-terminal hydrolase)
- ubh-3 (Ubiquitin carboxyl-terminal hydrolase)
- ulp-3 (Ubiquitin-like protease family profile domain-containing protein)
- utp-20 (DRIM domain-containing protein)
- vhl-1 (von Hippel-Lindau tumor suppressor homolog)
- W04D2.4 (C2H2-type domain-containing protein)
- wrn-1 (ATP-dependent helicase wrn-1)
- wwp-1 (E3 ubiquitin-protein ligase wwp-1)
- xpb-1 (General transcription and DNA repair factor IIH helicase/translocase subunit XPB)
- xpc-1 (XPC (Xeroderma Pigmentosum group C) DNA repair gene homolog)
- xpd-1 (General transcription and DNA repair factor IIH helicase subunit XPD)
- Y76B12C.6 (TPR_REGION domain-containing protein)
